Organism: Homo sapiens
Source: miEAA, miRTarBase mature

microRNAs (52):
hsa-miR-1234-3p, hsa-miR-4768-3p, hsa-miR-5089-5p, hsa-miR-202-3p, hsa-miR-450b-3p, hsa-miR-6778-3p, hsa-let-7i-5p, hsa-let-7a-5p, hsa-miR-769-3p, hsa-miR-146b-3p, hsa-let-7c-5p, hsa-miR-3659, hsa-miR-665, hsa-miR-6831-5p, hsa-miR-6840-3p, hsa-miR-1294, hsa-miR-8082, hsa-miR-759, hsa-miR-196b-5p, hsa-miR-4458, hsa-let-7f-5p, hsa-miR-4534, hsa-miR-3927-3p, hsa-miR-98-5p, hsa-miR-196a-5p,
hsa-miR-4500, hsa-let-7g-5p, hsa-miR-7107-5p, hsa-miR-505-5p, hsa-miR-548ar-3p, hsa-miR-3147, hsa-miR-548av-3p, hsa-miR-548az-3p, hsa-miR-6856-3p, hsa-miR-619-5p, hsa-miR-4438, hsa-miR-6807-5p, hsa-let-7e-5p, hsa-miR-4316, hsa-miR-296-3p, hsa-miR-4425, hsa-miR-6504-3p, hsa-miR-548a-3p, hsa-miR-548e-3p, hsa-miR-4677-3p, hsa-miR-6513-5p, hsa-miR-6779-3p, hsa-let-7b-5p, hsa-miR-548f-3p, hsa-miR-6728-5p,
hsa-let-7d-5p, hsa-miR-7151-3p

microRNA set: KCTD21
